Organism: Drosophila melanogaster
Source: Alliance of Genome Resources curated wild-type expression

Genes expressed here (1):
- oc (ocelliless): (third instar larval stage, immunohistochemistry) PMID:21999236; (first instar larval stage, immunohistochemistry) PMID:21999236

Structure: larval dopaminergic DL2a neuron
Larval dopaminergic DL2 neuron that remains ipsilateral (Selcho et al., 2009; Blanco et al., 2011). It is a primary neuron of the BLVa1/2 paired primary lineage (Hartenstein et al., 2017). Its primary neurite projects dorsally, bifurcates and terminates widely in the dorsolateral protocerebrum, including near the lateral horn, around the pedunculus and in the anteriolateral calyx (Selcho et al., 2009). The dorsomedial protocerebrum is innervated by small arborizations, mainly lateral to the pedunculus (Selcho et al., 2009). There are also arborizations in the lateral region near the posterior part of the medial lobe of the mushroom body (Selcho et al., 2009). There are approximately 4 neurons in this cluster (Blanco et al., 2011). It persists into adulthood to become a PPL2ab neuron (Hartenstein et al., 2017).
Identifier: FBbt:00110346
Synonyms: DL2-2 neuron; DL2a neuron; larval dopaminergic DL2-2 neuron
Parent terms: is a anterior ectoderm derivative; is a mushroom body dopaminergic neuron; is a larval interneuron; is a primary interneuron; is a larval dopaminergic DL2 neuron
